Compound: GSK-5959
Species: Homo sapiens
Database: Probes & Drugs

Targets (4):
- BRD1 (bromodomain containing 1): biochemical pActivity 5.1
- BRD4 (bromodomain containing 4): inhibitor; biochemical pActivity 7.1
- BRPF1 (bromodomain and PHD finger containing 1): binding agent, antagonist; biochemical pActivity 4.3; cellular pActivity 6.0
- MAPT (microtubule associated protein tau): biochemical pActivity 5.1
